# ZFHX3 (zinc finger homeobox 3)

Organism: Homo sapiens
Source: ChEA3 tissue library, circulatory
Content: genes co-expressed with the factor in samples of this tissue

Co-expressed genes (300):
SKOR2, POU3F3, HS3ST4, ZIC5, HOXC12, FEZF2, AP004289.2, SSXP10, SP8, CXXC4, TPMTP2, BNIP3P40, BNIP3P42, GSG1L, AC019070.1, SMIM5, RP11-193I22.2, RP11-345I18.4, RP11-532F6.2, RP11-767L7.1, GAPDHP42, RP11-177N22.2, KNOP1P2, RAD51AP1P1, RP11-479F13.1,
CEP192, RP11-2J18.1, ZNF460, POU3F2, HSPE1P27, SRMP2, GPR21, BNIP3P25, PNPLA5, SYDE2, REPS2, RP11-162A12.3, RP1-102G20.4, SMG1P2, WDR7, RP11-792A8.3, FOXB2, KRT18P62, CDHR5, RP11-701H24.9, AC104651.3, ZNF264, TSEN15P2, NBEA, GHRL,
CPNE4, CRYBA1, THADA, VPS8, TAS2R3, RP11-211A18.2, IP6K3, GCNT1P3, TRPM7, DDX18P5, ZNF808, RDH16, MTATP6P19, RP11-115P21.1, ITPRID1, MTRNR2L6, CAMK2A, UBE2D3P2, BCAS3, EIF4A1P8, SPG11, ONECUT2, RP11-176H8.1, CH17-472G23.4, RP11-397P13.7,
SLC13A4, PCCA, ANK2, GAPDHP55, NDUFA3P2, ARHGAP10, AC024560.3, UGT1A7, RP11-460G11.2, TRPS1, AC006994.1, HEMK1, FBXL4, RNF207, CLASP2, UBR3, FGGY, RP11-27M5.1, CSPG4P11, CTD-3018O17.6, KLHL24, GPR52, RP4-814D15.1, ACOT11, KIF25,
ALDH6A1, PRDM5, BEST3, KCNE4, NF1, CIAO2AP1, NEK4, KRT18P60, SLC8A1, OBSCN, CERS6, RP11-316K19.3, RP11-15J10.9, CHCHD4P5, SDAD1P4, RP11-325E14.5, RP11-1023L17.2, CACNB2, PPARGC1B, ZNF75BP, EGFEM1P, FITM2, STUM, CTD-2375G15.1, MICAL3,
PSMD10P1, REC114, LRRC37A15P, KANSL1L, RP11-491H9.3, HIPK3, CTB-20D2.1, PFKFB2, AF121897.4, PCDH7, MLYCD, AKAP13, NIP7P3, EPHA3, ADGB, CHP2, AKAP19, MTRNR2L11, ITGA9, PPM1L, CTD-2540L5.9, NOX5, MYO9A, ZNF471, PDZD2,
ALMS1, RP11-648L3.1, C10orf71, DMXL1, KCNH2, LRIG2, CKMT2, HECTD4, RORC, TCAP, DIP2C, KCNIP1, LARGE1, PDE4DIP, GS1-165B14.2, MAGI2, EPHX2, DPY19L2, NBEAL1, INSL6, SYNE1, AASS, ZNF124, NDUFB4P6, RBSN,
PIP5K1B, TBX20, RGPD5, PRSS42P, GMCL1P2, RPL7P49, PTPN20, ADCY5, DPY19L2P1, CCND2, SLC60A2, OR10J4, AC231657.1, INPP4B, RP11-452D2.2, CCDC141, RP11-631M6.3, PIK3R1, MEMO1P4, DBX1, WNK2, SOX1, SPHKAP, LARP7P4, TNNI3K,
SORBS1, ZC3H6, RP11-723O4.6, SFR1P2, HEMK2, ZNF106, UBN2, SZT2, MYOM1, PRSS44P, RP11-578F21.13, RP4-728D4.3, CDK18, KLF15, GPR17, MYH7, ENPP7P6, NMRK2, NHLRC2, CTD-2542C24.3, NCOA2, RP11-328C8.2, KCNT2, RP11-203L2.3, ABCC9,
TBCK, TPRKBP2, ARGFX, MYL3, RP11-56H7.2, AP3B2, LRRN1, HRC, ZNF91, RP11-5N19.3, BIRC6, TEX101, COX6A2, FABP3, MTO1, RP11-52I18.1, MLIP, CKM, LIN7A, RP4-809F4.1, DMD, PTAR1, TNNT2, BMS1P2, EFCAB12,
RP11-174O3.3, RP11-632K21.7, USP17L7, RP4-597J3.1, VPS13B, RANBP17, ZNF844, MTUS2, STK33, CSPG4, DST, DDX18P1, SORBS2, AC009274.6, BCO2, PRDM16, TBC1D32, LNPEP, MYL2, NANOGP5, C14orf180, NDRG2, AC003989.3, FBXO40, PARGP1,
CYP2J2, CSMD3, PRDX3P4, TRPM5, CAPS2, MYH14, F8, TPTE2P5, ACOX1, DPY19L2P2, ARGFXP2, ADPRHL1, RP11-1J11.1, CECR7, LRRTM2, XXBAC-B33L19.15, PAIP2B, RBM12B, VPS13C, ZNF445, TNNC1, SPTB, TNNI3, CPLANE1, ERVW-1
